Organism: Homo sapiens
Source: miEAA, miRWalk GO mature

microRNAs (92):
hsa-miR-100-5p, hsa-miR-3691-5p, hsa-miR-155-5p, hsa-miR-941, hsa-miR-25-3p, hsa-miR-92a-3p, hsa-miR-429, hsa-miR-93-5p, hsa-miR-30b-5p, hsa-miR-370-3p, hsa-miR-122-5p, hsa-miR-26a-5p, hsa-miR-19a-3p, hsa-let-7g, hsa-miR-21-5p, hsa-miR-197-3p, hsa-miR-1229-3p, hsa-miR-34a-5p, hsa-miR-145-5p, hsa-miR-34b-3p, hsa-let-7b, hsa-miR-744-5p, hsa-miR-103a-3p, hsa-let-7a-5p, hsa-miR-148b-3p,
hsa-miR-18a-5p, hsa-miR-186-5p, hsa-miR-200b-3p, hsa-let-7c-5p, hsa-miR-9-5p, hsa-let-7f-5p, hsa-let-7i-5p, hsa-miR-7-5p, hsa-miR-17-5p, hsa-let-7d-5p, hsa-miR-760, hsa-let-7b-5p, hsa-miR-149-5p, hsa-miR-340-3p, hsa-miR-130b-3p, hsa-miR-124-3p, hsa-miR-652-3p, hsa-miR-203a-3p, hsa-let-7g-5p, hsa-miR-302b-3p, hsa-let-7c, hsa-miR-106b-5p, hsa-miR-192-5p, hsa-miR-29c-3p, hsa-miR-19b-3p,
hsa-miR-215-5p, hsa-miR-324-3p, hsa-miR-125b-5p, hsa-miR-372-3p, hsa-miR-1-3p, hsa-miR-101-3p, hsa-miR-24-3p, hsa-miR-99a-5p, hsa-miR-335-5p, hsa-miR-26b-5p, hsa-miR-141-3p, hsa-miR-20a-5p, hsa-miR-181a-5p, hsa-miR-23b-3p, hsa-miR-378a-5p, hsa-miR-30c-5p, hsa-miR-615-3p, hsa-miR-503-5p, hsa-miR-766-3p, hsa-let-7e, hsa-miR-324-5p, hsa-miR-31-5p, hsa-miR-10a-5p, hsa-miR-375-3p, hsa-miR-16-5p,
hsa-miR-222-3p, hsa-miR-92b-3p, hsa-miR-98-5p, hsa-miR-200a-3p, hsa-miR-590-5p, hsa-miR-204-5p, hsa-miR-106a-5p, hsa-let-7e-5p, hsa-miR-193b-3p, hsa-miR-142-3p, hsa-miR-34c-5p, hsa-miR-185-5p, hsa-miR-331-3p, hsa-miR-500a-3p, hsa-miR-200c-3p, hsa-miR-196a-5p, hsa-miR-505-5p

microRNA set: GO0040008 regulation of growth
